PMC3022822-1471-2164-12-11-S10.XLS-Suppl 7 newLN229 SOX2 KO MOCK 2-Unnamed 1 SOX2
Homo sapiens, Enrichr library Rummagene transcription factors

Study: PMC3022822
Set type: gene sets mined from supplementary tables of open-access papers
Resource: https://rummagene.com/

Genes (441):
UGT2B7, SYNCRIP, RGS7, PLEKHS1, DKK1, IFIT1, H4C11, IFIT3, TRIM14, OTUD6B, SLC2A3, TULP1, NR4A3, VGF, FAM8A1, MAFK, NDRG2, PLEKHH2, ATG16L2, COL4A5, CHRDL1, SLC52A1, H4C16, SOX2, PCDH10,
ALCAM, FCRLA, SPINK1, CH25H, TMEM252, SPAG1, MLH3, XBP1, MRAP2, RNASE1, FKBP9, IL24, STC2, LURAP1L, GAPDH, SOX18, H4C8, CA8, GON4L, H4C5, AQP7, PRR29, KLF5, ZMYND12, CPVL,
TRPM3, NR4A1, IL33R, EPS8L2, NFKB2, CRISPLD2, GADD45A, ANTKMT, NUDT7, FREM1, H4C13, AKR1B10, BBS2, IFIT2, RAB7B, SRSF3, CCDC186, CST7, TLN2, MCAM, YY1AP1, UGT2B11, FBXL16, ZNF707, KIT,
ASS1, STK32A, ARHGEF2, S100A1, H4C3, ABCC3, CALB2, ASTN1, SCG3, S100A2, ZDHHC11B, PLSCR4, PDE7B, CACNA1G, PDP1, RAB37, SPRR2G, H4C12, HESX1, PCSK6, H4C1, FAM90A1, DDIT4, RTP4, PDGFRA,
CHAC1, ENAH, HSPB2, TCP11L2, LMO4, TXNIP, SCN3B, AKR1B15, DHRS7C, BCL2, EBF3, SLC7A1, FAM20A, H3C2, PCDHGA3, CXCL1, ITIH5, ENO3, RGS4, RAB39B, EXD1, BCAT1, SMPDL3B, UGT2B15, SAA1,
DDIT3, CIART, BRD4, COP1, KRT86, ARRDC4, LEMD1, RAB26, FAM90A24, OR14L1, USP22, H1-4, RGS5, CIAO2A, CCDC191, STON1-GTF2A1L, AKIP1, PTX3, NFATC2, SEMA5A, HAPLN1, SLC3A2, CYB5R2, MIMS2, WFIKKN1,
DHX58, CSPG4, HEY2, SDK1, TMC7, FAM90A18, SDHAF4, FUT2BP, PPM1E, ABTB1, SERPINE1, FUT2, PCDHA4, FZD3, FAM90A13, CD72, TRIM36, TSLP, KRT71, FAM90A23, HTR4, AKR1D1, ZMYM6, LRRC15, LIPA,
IFIT1B, BEX2, TBC1D8B, NR3C2, NGFR, H4C4, SAMD4A, AJUBA, IL7R, HSD17B6, OTUD7B, FXYD1, ASNS, KLHL27, NOTCH4, KLF10, KLRG1, RAPGEF4, ALOXE3, GBP2, BHLHE41, SOCS2, UGT2B4, AOC3, APCDD1,
SCG2, DCUN1D3, GLUL, COL4A4, SPRR2E, PTHLH, STC1, CLCF1, OPN3, FAM90A20, UGT2B10, H4C9, SORBS2, PHB1, POU5F1B, COL12A1, CCT6B, TLR4, GPR37, RUNX1, CSDC2, GABRA3, ADARB1, COL15A1, GNG7,
FAM90A10, NUP58, REST, PTK7, SESN2, SRY, DOK3, FABP7, NR1D1, RASAL2, PDK1, IDUA, MAP3K14, CHST9, SPATA3, SAA2, APC2, CTHRC1, IRF1, OR14A16, GBP3, DCHS2, TNFAIP2, EEF1A2, FAM90A15,
COL4A2, IL23A, MMP17, RASA4, CXCL2, DHRS2, CFH, THRA, EREG, MAG, BNIP3, H4C15, LGI4, SH3RF2, NEGR1, CTH, CNNM1, GATA3, OTUD1, NRG1, OVGP1, PLCD4, H4C2, GPAT3, SOX1,
H4C14, RAB27B, EPPK1, GYPC, CEBPA, FAM90A12, PCDH9, H3C14, GCLM, APIP, BEX1, S100A9, MAN1B1, FSD1L, BTBD8, OCA2, PXDC1, TLR6, SLC22A1, TLCD1, AFF3, CPXM2, SEMA3E, A2M, PCDHGC3,
FAM90A22, FOXI1, FXYD4, ZDHHC11, SIAE, SPRR2A, ATF3, SLC14A1, TUFT1, CNPY2, SCRN2, NFIL3, AMIGO2, CGN, GNRH1, TRHDE, KCNAB3, HMGN5, NGF, CA11, PLCXD2, AKAP12, COL8A1, CMKLR2, CACNB2,
FAM90A19, GBP1, DLX2, NFKBIE, ANO1, MFNG, FAM90A26, ZSCAN29, PCDHB11, TRIM25, SLC2A14, TMEM242, HS3ST1, SLC66A3, ST6GALNAC5, MAP2, TNFRSF9, FGD6, TINCR, H3C13, MYPN, AQP7P3, ABCA12, MXRA7, PPM1J,
CBARP, SYT4, SPRR2D, NFAM1, SLC52A2, FOSL2, CRKL, CEBPG, FZD9, FAM90A8, STON1, GATA6, EHD1, TRIB3, LMCD1, RTKN2, FAM90A16, H4C6, BCHE, FAM90A7, UBTF, NEDD4, COL4A1, AQP7B, RASA4B,
SLC30A1, PDE4D, SPRR2F, SELENOP, FAM90A27P, RELT, SPRR2B, H3C15, HOXB9, FAP, NANOS1, FAM90A9, VAV2, E2F7, PPL, INHBE, PALM, NID2, VEGFA, FAXDC2, GFOD1, N4BP2L1, UGT2B28, MATN2, FAM90A17,
ABAT, TMLHE, FKBP7, CYP4F3, KITLG, FAM90A5, CXCL3, LRRC49, SCG5, FAM90A2P, ADRA1B, OSGIN1, UGT2B17, FAM90A14, FBXO30, TM4SF1, STX11, CIITA, BASP1, IL6, FHL1, KCNE4, ONECUT1, FRZB, TNFAIP3,
SAMD12, POU5F1, SERPINA1, ABL2, CYP1A1, HR, PCDHB12, P2RX7, DYRK3, CREB3L3, BIRC3, KDR, MGST1, SERPINI1, KIF1B, HMOX1
